Organism: Xenopus tropicalis
Source: Gene Ontology annotations
Aspect: molecular function
Evidence codes: IBA biological aspect of ancestor

Genes annotated directly (3):
- bco2 (beta-carotene oxygenase 2): enables, IBA
- bco1 (beta-carotene oxygenase 1): enables, IBA
- bco2l: enables, IBA

GO term: carotenoid dioxygenase activity
Catalysis of the oxidative cleavage of carotenoids.
Identifier: GO:0010436
Parent terms: is a oxidoreductase activity, acting on single donors with incorporation of molecular oxygen, incorporation of two atoms of oxygen
